# PMC10243915-uxad037 Suppl Supplementary Table s1a.pdf-99-THAP4 THAP4

Organism: Homo sapiens
Source: Enrichr library Rummagene transcription factors
Set type: gene sets mined from supplementary tables of open-access papers
Resource: https://rummagene.com/

Genes (23):
OAF, CBLB, HOXB5, TM2D1, GPSM3, PAXIP1, FKBP2, FBXL18, ZRSR2, OR1A2, ZRSR2P1, IDH2, SERINC3, HYI, OR1A1, FAAP20, TSPAN33, RTN4RL1, BRINP3, PON3, UBASH3B, KCNK13, ARMCX1

Study: PMC10243915
